# ZNF586 (zinc finger protein 586)

Organism: Homo sapiens
Source: ChEA3 tissue library, pancreas
Content: genes co-expressed with the factor in samples of this tissue

Co-expressed genes (300):
ZNF782 SMG1P3 ELF2 INO80D BCLAF3 ZNF430 SMG1P1 RP11-274B21.1 ZNF701 BMS1P1 ANKAR ATAD2B PHC3 ZNF141 TET2 ZNF587B MDM4 ZNF451 SETD2 ZNF225 MTRNR2L8 ZNF552 ZNF766 LINS1 LINC01347
GPR18 LRCH3 TPM3P9 SHPRH CCT6A3P CHD9 KMT2C PARGP1 ZNF700 USF3 LRRC37B CHD2 SMG1P5 RP11-226E21.4 SNTG2 ZC3H6 ANKRD44 ZNF644 ZNF417 GPATCH2L UBAP2 SMG1P4 SDHAP1 NCBP3 ANKRD36BP2
SPATA31G1 ZMYM5 ARID2 ASH1L ZNF839 ZNF484 AC073333.1 NPAT ALMS1 ZBTB37 XRN1 R3HCC1L RC3H1 SLC24A1 WHAMMP3 ZNF460 ZNF394 UBN2 CCDC7 RO60 RGPD8 AP000769.1 RP11-347C12.1 OMG USP37
RP11-1023L17.1 CRLF3 RLF CCDC66 ORC4 CEP85L LRRC37A3 EFCAB5 HSPBAP1 ZNF789 POU2F1 ERCC6L2 ZNF442 TAS2R30 LRGUK ZNF551 RP11-573M3.3 HELZ BTBD18 ZNF91 RP11-1277A3.2 ZNF529 ZNF808 CARINH ULK4
SKINT1L HSPD1P11 SYNE1 RPL7P49 SLC35F4 FBXW7 EFCAB6 TULP4 ZNF525 SETDB2 ATXN7 ZNF490 AGO3 USP45 BACH2 ZNF346 KIAA0586 SMG1 ATP9B BLOC1S6 ZC3H8 LHFPL5 NPIPB4 BRD10 BRWD1
JMJD1C AC093642.5 BRD7P4 CFP ZNF480 ZNG1F RALGAPA1P1 VPS13B POU5F2 DENND4A SANBR SEPTIN7P2 MPHOSPH9 PDE4D INPP5B WDR73 SMG1P6 ZNF544 PCDHGA8 GJA1P1 RP11-713H12.2 RICTOR ATXN2 AL023875.1 RP11-497H16.7
ZNF264 SH3BP5 USP3 USP49 RP11-484L7.2 REV3L LCOR BPTF HTN3 ZNF154 TAC4 USP33 ZNF555 ANKHD1 OTULIN SSH2 ZNF292 RP11-403I13.4 PLCD4 ANKRD12 FAM241A AL356053.1 DPY19L1P1 RBM39 CEP162
PRDM2 SIMC1 DDX18P1 ATXN7L1 GTF2IP12 ZNF708 PTPN4 GSG1 KCNJ13 IMPG2 USP15 NAIP RP11-453N18.1 AC007256.5 SLC9C1 PTBP2 MLLT10 CEP95 ZNF573 RBM33 ZNF266 MTRNR2L10 AC009060.1 ZNF799 ZNF432
DRC2 LRP2BP ZNF674 REL RP11-159D12.5 CENPC RP11-393I2.2 TRNT1 ZC3H12B ZNF280D AK9 CLHC1 ZNF774 EIF4ENIF1 STAT4 ZNF483 PHF3 TUT4 RP11-213G2.3 EBLN2 ITSN2 MORC4 ZNF8 AC024560.3 DMTF1
AC136289.1 RP11-504P24.3 MTRNR2L1 BIRC6 DZANK1 BAZ2B TMEM45A INVS RP11-10G15.4 DENND1B MLH3 ZSCAN25 STAG3 MASP2 N4BP2L2 ZNF675 ZNF564 CA13 ZNF407 SLF2 PHIP RP11-449H3.3 FER KDM5A RP11-44F14.1
ZNF440 AAK1 LAT2 BRWD3 ACKR2 BRAP GAPDHP49 TMPPE PHF21A DCDC2B KIF27 IGSF6 CCDC62 AURKAP1 RCOR3 PTGES3L MARK3 ZNF382 ZNF773 CEP350 MTRNR2L12 MIPOL1 ZNF101 H2BC4 EPC1
CLEC7A TTC21B AC069063.2 MBD5 CEP192 ZNF767P SNX18P3 KANSL1L ANKRD17 RP11-526D8.11 CHD7 RP11-437B10.1 RP11-619A10.1 MTND1P32 CREBRF NEK4 MCPH1 ADAMTS6 RP11-30B1.1 EVI5 CPLANE1 ZNF814 PRR14L DEPDC5 CFAP54
